Atypical Spitz Nevus
Homo sapiens, DisGeNET, all sources

UMLS: C4522245
Class: Neoplastic Process

Score below 0.1, mostly text-mined (9):
- ALK (ALK receptor tyrosine kinase)
- CDKN2A (cyclin dependent kinase inhibitor 2A)
- MAP3K8 (mitogen-activated protein kinase kinase kinase 8)
- DCTN1 (dynactin subunit 1)
- HTC2 (hypertrichosis 2 (generalized, congenital))
- IL1B (interleukin 1 beta)
- BAP1 (BRCA1 associated deubiquitinase 1)
- MLPH (melanophilin)
- H3P10 (H3 histone pseudogene 10)
